Organism: Homo sapiens
Source: TFLink, small-scale evidence

Targets (1):
- FHL1 (four and a half LIM domains 1): inferred by curator [TRRUST]; PMID 29087512, 18758158

Transcription factor: HOXD13 (homeobox D13)
